HSPB6 (Homo sapiens): relations recorded in curated interaction databases

HSPB6 interacts with ATG4A (IntAct/BioGRID) [PMID 28514442, 33961781]; BAG3 (IntAct/BioGRID) [PMID 23824909, 26186194, 28514442, 33961781]; BECN1 (BioGRID) [PMID 29157081]; CRYAB (BioGRID) [PMID 28919577]; FBXO11 (IntAct/BioGRID) [PMID 26186194, 28514442, 33961781]; HSPB1 (IntAct/BioGRID) [PMID 26186194, 28514442, 33961781]; HSPB8 (IntAct/BioGRID/HPRD) [PMID 16225851]; MAP1B (IntAct/BioGRID) [PMID 26186194, 28514442, 33961781]; NUDT15 (BioGRID) [PMID 33961781]; PNMA2 (IntAct/BioGRID) [PMID 26186194, 28514442, 33961781]; SNCA (BioGRID) [PMID 21905118]; UBR3 (IntAct/BioGRID) [PMID 26186194, 28514442, 33961781]; YWHAG (IntAct/HPRD) [PMID 15598710, 17109079].